Organism: Macaca mulatta
Source: Gene Ontology annotations
Aspect: biological process
Evidence codes: IEA electronic annotation

Genes annotated directly (3):
- MLXIPL (MLX interacting protein like): involved in, IEA
- AGER (advanced glycosylation end-product specific receptor): involved in, IEA
- USF1 (upstream transcription factor 1): involved in, IEA

GO term: glucose mediated signaling pathway
The process in which a change in the level of mono- and disaccharide glucose trigger the expression of genes controlling metabolic and developmental processes.
Identifier: GO:0010255
Synonyms: glucose mediated signalling
Parent terms: is a hexose mediated signaling; part of cellular response to glucose stimulus
